Gene set: Fatty Acids, Omega-6
Species: Homo sapiens
Database: Enrichr library PhenGenI Association 2021
Set type: genes mapped to variants associated with a trait
Resource: https://www.ncbi.nlm.nih.gov/gap/phegeni

Genes (45):
- ALCAM (activated leukocyte cell adhesion molecule)
- BMERB1 (bMERB domain containing 1)
- C10orf71-AS1 (C10orf71 antisense RNA 1)
- CDK18 (cyclin dependent kinase 18)
- CHCHD2P9 (coiled-coil-helix-coiled-coil-helix domain containing 2 pseudogene 9)
- CLVS1 (clavesin 1)
- CSMD1 (CUB and Sushi multiple domains 1)
- DGAT2 (diacylglycerol O-acyltransferase 2)
- DNAJB8 (DnaJ heat shock protein family (Hsp40) member B8)
- EEFSEC (eukaryotic elongation factor, selenocysteine-tRNA specific)
- ELOVL2 (ELOVL fatty acid elongase 2)
- FADS1 (fatty acid desaturase 1)
- FADS2 (fatty acid desaturase 2)
- FTLP19 (ferritin light chain pseudogene 19)
- GAPDHP41 (glyceraldehyde 3 phosphate dehydrogenase pseudogene 41)
- GCFC2 (GC-rich sequence DNA-binding factor 2)
- IL23R (interleukin 23 receptor)
- JMJD1C (jumonji domain containing 1C)
- LOC100506869 (uncharacterized LOC100506869)
- LOC102724539
- MIR7160 (microRNA 7160)
- MOGAT2 (monoacylglycerol O-acyltransferase 2)
- NTAN1 (N-terminal asparagine amidase)
- OR2B11 (olfactory receptor family 2 subfamily B member 11)
- OR2W5 (olfactory receptor family 2 subfamily W member 5 (gene/pseudogene))
- PDXDC1 (pyridoxal dependent decarboxylase domain containing 1)
- PEX39 (peroxisomal biogenesis factor 39)
- PPT2 (palmitoyl-protein thioesterase 2)
- PPT2-EGFL8 (PPT2-EGFL8 readthrough (NMD candidate))
- PTCHD4 (patched domain containing 4)
- PTCRA (pre T cell antigen receptor alpha)
- PTER (phosphotriesterase related)
- RBBP4P4 (RBBP4 pseudogene 4)
- REEP3 (receptor accessory protein 3)
- SLC1A2 (solute carrier family 1 member 2)
- SLC22A5 (solute carrier family 22 member 5)
- SLC7A2 (solute carrier family 7 member 2)
- SUCLA2P2 (SUCLA2 pseudogene 2)
- TLE4 (TLE family member 4, transcriptional corepressor)
- TLR4 (toll like receptor 4)
- TMEM258 (transmembrane protein 258)
- TMEM273 (transmembrane protein 273)
- TMEM39A (transmembrane protein 39A)
- TRE-CTC12-1 (tRNA-Glu (CTC) 12-1)
- TRK-TTT8-1 (tRNA-Lys (TTT) 8-1)
